Organism: Homo sapiens
Source: ChEA3 tissue library, colon
Content: genes co-expressed with the factor in samples of this tissue

Co-expressed genes (300):
PPP4R2, EIF4B, YAP1, TBC1D14, RYK, RBM27, THAP12, GTF2I, RPL6, RPS3A, ALKBH5, ESYT2, CCSAP, SOCS7, ARPP19, PAPOLA, ATMIN, BEND3, RPS18, ANKIB1, RPL12, TRAF3, RPL4, WDR82, SLC18B1,
RPS7, NUP133, ZNF322, NUP50, TMED8, BAZ1B, RPL26, MTPN, CDC14B, EEF1B2, RPL5, STARD7, EIF3D, DNA2, RPL37A, RRN3, WIPI2, FAM20B, MOB1A, PPP1CC, EEF2, STAG1, STT3B, DHX9, H2AZ2,
CSNK1A1, IPO7, UBE3C, CPSF2, CDYL, RPS10, USP1, CBFB, GID8, CUL4A, CCDC117, RPL19, FOXK2, LSM11, SPAST, POLR2B, PDS5A, RP11-723O4.6, TMEM64, ZNF12, STOX1, RPL7A, PALS2, ZRANB1, LRRC58,
MAPK1, NAB1, ZNF24, BRD7, CRKL, RBM15B, GABPA, TYW3, ZNF286A, TNPO3, ST13, LMBR1, RFC1, TXNRD3, XPO1, ELOA, ZNF146, RPL15, DIS3, KIF11, CNBP, HMGN4, ABCE1, ZNF670, TOPBP1,
INO80, RSL1D1, ADO, ATAD1, RPL7, ZBTB41, KLHL36, MEX3D, PPP2CA, UBFD1, HLCS, FOXK1, RPL30, CSNK2A2, RPL14, NSD1, CDC40, TMEM245, LRPPRC, CNP, SRSF1, CAMSAP1, CLPX, G3BP2, EPOP,
LSM14A, RTN4R, ZNF174, RRP1B, ZNF74, LRRC37A16P, HSF2, RPS25, FYTTD1, KIAA1143, ZSCAN29, MFHAS1, ZBTB44, MOB1B, SLBP, NIPA1, PKP4, TMPO, PRKX, CUL3, KPNA6, DIS3L, GTF2IP5, MATCAP2, EIF2S3,
SLC25A52, DDX21, ZKSCAN4, PURB, RPL32P29, TCF20, LRRC75A, RPS17, AGO1, RP11-496I2.5, ZBTB46, PIP4K2B, POLR2M, RPL35A, UHMK1, EXOC5, MAP3K4, RPS15A, ZNRF3, YEATS2, LA16C-60H5.7, CCDC85C, EEF1G, FBXW2, FAM199X,
YTHDF1, FAM53A, SET, RBAK, CCT6A, PTPRU, AGGF1, SIRT1, MSH2, GLUD1, RCL1, RPS27A, TASOR, PHKA1, CUL1, MAP2K1, ZNF184, TCAF1, SAPCD2, TNPO1, PMPCB, EIF3E, SLC7A6, TFDP1, KLHDC10,
MATR3, TOMM70, VARS2, DLG5, DNM1L, VKORC1L1, CSNK2A1, AHCTF1, RPS6, CEP192, EIF3L, GMPS, ZNF623, RP11-728K20.1, RPS8, DGCR5, ZNF367, KLK7, OSBPL3, CBX8, ABCB10, KCNB2, RCC1L, DPY19L1P2, ZNF410,
EIF2A, DCTN4, ZNF204P, VHL, API5, USP22, CRK, RPS2, TOMM20, STX6, NMD3, DENND5B, RPL13A, GATC, PPA1, IFNWP19, EEF1A1, TAF5L, ELP1, ERH, BTBD6, SND1, RPL39, PSPC1, IARS2,
RPL24, JAG2, BLTP2, RBM12, AMFR, RPL7L1, RTL6, CRAMP1, COQ10A, GUSBP4, PGAM5, TOP2B, FBXO45, ARHGAP35, NUP205, CCDC187, OXR1, MIOS, NCAPD3, AXIN2, SUPV3L1, PCGF6, RCC2, COPRS, DDX50,
SMAD4, RBBP4, BRD1, XRN2, USP7, GTF2IRD1, TFAM, ZNF770, RPL22L1, SS18L1, FANCM, EIF1AX, NAP1L1, LRP8, PRKAR2A, CTDSPL, MIEF1, UBE2Q2, CELF1, CAPRIN1, NFXL1, SUPT16H, NKRF, QSOX2, CKAP5

Transcription factor: YY1 (YY1 transcription factor)
